Organism: Caenorhabditis elegans
Source: TFLink, small- and large-scale evidence

Targets (1697):
aagr-3 aakb-2 aars-2 abce-1 abcf-1 abcf-2 abcf-3 abhd-11.2 abhd-12 abhd-14 abi-1 abtm-1 acdh-13 acdh-3 acin-1 acl-1 acl-2 acl-6 acs-1 acs-13 acs-19 act-1 act-2 act-3 act-4
adal-1 adk-1 ador-1 adr-1 agef-1 agl-1 agt-2 ahsa-1 aip-1 aipl-1 air-1 air-2 akir-1 alg-5 algn-10 algn-13 algn-5 algn-6 alh-1 alh-9 allo-1 aly-2 aly-3 ama-1 aman-2
amx-3 anat-1 angl-1 ani-1 anmt-1 ant-1.1 apb-1 apc-2 apg-1 app-1 aps-1 aps-3 aptf-2 arf-6 ari-1.4 arid-1 arle-14 arp-1 arx-2 arx-3 arx-4 arx-6 asb-2 asg-1 asg-2
ash-2 aspm-1 atad-3 atf-4 atg-16.1 atg-16.2 atg-18 atg-3 atg-4.1 atg-9 atg9 athp-1 atl-1 atm-1 atp-1 atp-2 atp-3 atp-5 attf-2 attf-3 atx-2 ave-1 baf-1 bag-1 bath-36
bath-38 bath-41 bath-42 bath-43 bath-5 bbs-9 bckd-1A best-13 bir-1 bir-2 bkip-1 bli-4 bli-6 blos-4 bmk-1 bmy-1 bra-1 bra-2 brc-1 brc-2 brd-1 btb-4 btbd-10 btf-1 bub-1
bub-3 bud-31 C51G7.5 cah-1 calu-2 cap-1 cap-2 capg-1 capg-2 cars-1 cas-1 cash-1 cav-1 cav-2 cbp-1 ccar-1 ccdc-47 ccf-1 ccm-3 ccnk-1 cct-1 cct-2 cct-3 cct-4 cct-5
cct-6 cct-7 cct-8 ccz-1 cdc-14 cdc-37 cdc-48.1 cdc-48.2 cdc-6 cdc-7 cdc-73 cdgs-1 cdk-1 cdk-11.1 cdk-11.2 cdk-12 cdk-2 cdk-5 cdk-7 cdk-8 cdk-9 cdkr-3 cdl-1 cdt-1 cdt-2
cec-3 cec-4 cec-5 ceclc-5 ced-10 ced-2 ced-9 ceh-100 ceh-38 ceh-39 ceh-62 ceh-83 ceh-89 ceh-92 ceh-93 ceh-99 cel-1 cerk-1 cest-5.1 cey-2 cey-3 cey-4 cfim-1 cgh-1 chaf-1
chaf-2 chat-1 chc-1 chch-3 chd-1 chin-1 chk-1 chmp-7 chn-1 cic-1 cisd-3.1 cisd-3.2 cJTB-like cki-2 cku-80 clec-104 clec-196 clec-50 clec-53 clec-75 clec-87 clh-5 clic-1 clp-2 clpp-1
cls-2 cls-3 clsp-1 clu-1 cmt-1 cnk-1 coa-3 cogc-2 cogc-6 cogc-8 coh-3 col-101 col-2 col-38 col-71 col-8 com-1 copa-1 cor-1 cox-10 cox-11 cox-14 cox-4 cox-5A cox-5B
cox-6A cox-6B cox-6C cpf-1 cpf-2 cpg-2 cpg-8 cpi-2 cpn-3 cpna-3 cpsf-1 cpsf-2 cpt-2 cra-1 crh-1 crh-2 cri-3 crld-1 crn-1 crt-1 csa-1 csc-1 csn-1 csn-2 ctf-4
ctf-8 ctns-1 cul-3 cup-14 cup-2 cup-5 cus-2 cwc-15 cyb-1 cyb-3 cyc-1 cyc-2.1 cye-1 cyk-3 cyk-4 cyk-7 cyl-1 cyn-1 cyn-10 cyn-11 cyn-12 cyn-15 cyn-3 cyn-7 cyn-8
cyy-1 czw-1 daao-1 dad-1 daf-10 daf-15 daf-18 daf-31 daf-41 dagl-2 dao-5 daz-1 dbt-1 dcap-1 dcap-2 dcr-1 ddb-1 ddi-1 ddp-1 ddx-15 ddx-17 ddx-23 dhc-1 dhhc-11 dhhc-4
dhhc-7 dhs-1 dhs-11 dhs-13 did-2 dis-3 disl-2 dkf-2 dlat-1 dlc-1 dld-1 dli-1 dlst-1 dna-2 dnc-1 dnj-10 dnj-11 dnj-12 dnj-13 dnj-14 dnj-15 dnj-19 dnj-22 dnj-23 dnj-26
dnj-28 dnj-29 dnj-7 dnj-9 dnsn-1 dog-1 dohh-1 dot-1.1 dpff-1 dph-2 dpl-1 dpm-3 dpy-23 dpy-30 drap-1 drh-3 drr-2 dsb-1 dscc-1 dsh-2 duo-1 dut-1 dvc-1 dyf-1 eaf-1
ears-2 eas-1 eat-2 ech-2 ech-4 ech-5 ect-2 edc-4 eea-1 eef-1A.1 eef-1B.2 eef-1G eef-2 eel-1 efl-1 efr-3 eftu-2 egg-1 egg-3 egg-5 egl-30 ego-2 egrh-2 ehbp-1 ehs-1
eif-1 eif-1.A eif-2A eif-2Bbeta eif-2Bdelta eif-2Bepsilon eif-2beta eif-2Bgamma eif-2gamma eif-3.B eif-3.C eif-3.D eif-3.E eif-3.G eif-3.H eif-3.I eif-3.J eif-6 ekl-4 elb-1 elo-1 elp-1 emb-1 emb-27 emb-4
emb-5 emc-2 emc-6 emr-1 endu-1 enu-3.1 enu-3.2 eor-1 eor-2 epg-5 epg-6 epg-8 erd-2.2 erfa-1 erfa-3 ergi-3 erh-1 eri-12 eri-3 eri-5 eri-6 eri-6/7 eri-7 erm-1 ero-1
ets-6 evl-18 exo-1 exo-3 exoc-7 exos-2 exos-3 exos-4.1 exos-8 exos-9 fahd-1 fan-1 farl-11 fars-1 fau-1 fbf-2 fbxa-128 fbxa-145 fbxa-218 fbxa-26 fbxa-3 fbxa-39 fbxa-43 fbxa-90 fbxb-58
fbxb-85 fbxb-88 fbxc-14 fbxc-19 fbxc-23 fbxc-33 fcd-2 fce-2 fem-3 fib-1 figl-1 fipp-1 fipr-17 fkb-1 fkb-6 fkb-7 fld-1 fli-1 fmo-5 fncm-1 fnta-1 fntb-1 fog-1 frg-1 frl-1
frm-1 ftt-2 fubl-1 fust-1 fzo-1 fzy-1 gad-1 gap-3 gars-1 gbas-1 gbf-1 gck-2 gcn-1 gcn-2 gcna-1 gcp-2.1 gcy-28 gei-14 gei-4 gei-6 gen-1 gex-2 gex-3 gfi-3 gfl-1
ggtb-1 gkow-1 glb-14 gld-3 glh-2 glit-1 gln-5 gln-6 glo-4 glr-6 glt-3 gly-10 gly-7 gly-9 gmn-1 gmps-1 gob-1 golg-2 gon-14 gon-4 gpa-9 gpap-1 gpd-1 gpr-1 gpr-2
gras-1 grld-1 gsa-1 gsp-2 gsr-1 gss-1 gst-27 gst-30 gst-43 gtbp-1 gtsf-1 gut-2 gyg-2 hach-1 haf-1 haf-3 haf-4 haf-6 hars-1 hasp-1 hat-1 hcf-1 hcp-1 hcp-2 hcp-3
hcp-4 hcp-6 hda-1 hda-6 hel-1 hex-3 hgap-2 him-1 him-10 hinf-1 hip-1 hira-1 his-1 his-2 his-3 his-48 hmg-1.2 hmg-12 hmgr-1 hmgs-1 hop-1 hpo-18 hpo-2 hpo-29 hpo-32
hpo-8 hpo-9 hpr-17 hrpa-1 hrpf-1 hrpf-2 hrpk-1 hrpl-1 hrpr-1 hrpu-1 hrpu-2 hsd-2 hsp-1 hsp-110 hsp-16.2 hsp-16.41 hsp-3 hsp-4 hsp-6 hsp-60 hsp-90 hsr-9 hst-1 hst-2 htz-1
hus-1 hut-1 hxk-2 hxk-3 hyl-1 hyls-1 icd-1 icd-2 icln-1 icp-1 idh-1 idhg-1 ife-3 ife-5 ifet-1 iff-1 iff-2 ift-139 ift-43 ify-1 ile-1 ile-2 ilkp-1 ima-1 ima-2
imb-1 imb-2 imb-3 immp-1 ing-3 ins-39 ints-1 ints-2 ints-3 ints-4 ints-5 ints-6 ints-9 inx-22 ippk-1 ire-1 irk-3 islo-1 isp-1 isw-1 isy-1 itsn-1 ivns-1 ivph-3 jhdm-1
jmjc-1 jmjd-1.2 jmjd-4 jtr-1 kars-1 kbp-1 kbp-3 kbp-4 kbp-5 kel-3 kin-10 kin-14 kin-4 klc-1 kle-2 klp-15 klp-16 klp-18 klp-19 knl-1 knl-3 krr-1 kup-1 larp-1 larp-5
ldp-1 lea-1 lem-2 lem-3 lem-4 lep-2 let-391 let-418 let-49 let-504 let-630 let-711 let-754 let-858 let-92 lex-1 lgg-1 lgg-3 lig-1 lin-12 lin-13 lin-23 lin-25 lin-35 lin-36
lin-38 lin-44 lin-46 lin-5 lin-53 lin-54 lin-61 lin-7 lin-9 lir-2 lmtr-3 lmtr-5 lpd-3 lpd-6 lpd-7 lpd-9 lrk-1 lsd-1 lsm-5 lsm-7 lst-1 lst-4 lst-5 lst-6 lsy-12
lsy-13 lsy-2 maa-1 madf-11 madf-8 maea-1 mafr-1 magu-1 mai-2 mak-2 mam-2 manf-1 maph-1.3 marb-1 mars-1 mat-1 math-1 math-33 mau-2 mbf-1 mbtr-1 mca-3 mccc-1 mcd-1 mcm-10
mcm-2 mcm-3 mcm-4 mcm-5 mcm-6 mcm-7 mcrs-1 mdf-1 mdf-2 mdh-1 mdh-2 mdt-18 mdt-19 mdt-22 mdt-26 mdt-6 mec-6 mei-1 mek-5 mel-28 mel-32 mel-46 memb-2 men-1 mep-1
mes-2 mes-4 mes-6 mesp-1 metl-1 metl-17 metl-2 metl-6 metr-1 mev-1 mex-1 mff-2 mib-1 mics-1 micu-1 mif-1 mif-3 mig-22 mig-5 mis-12 misc-1 mix-1 mksr-2 mlc-5 mlcd-1
mlh-1 moa-2 moag-4 mog-3 mog-4 mog-5 mogs-1 mppb-1 mpst-1 mrck-1 mre-11 mrg-1 mrp-5 mrpl-1 mrpl-11 mrpl-12 mrpl-15 mrpl-16 mrpl-2 mrpl-28 mrpl-36 mrpl-37 mrpl-38 mrpl-39 mrpl-40
mrpl-44 mrpl-45 mrpl-47 mrpl-49 mrpl-55 mrps-15 mrps-16 mrps-17 mrps-18B mrps-18C mrps-21 mrps-24 mrps-25 mrps-28 mrps-34 mrps-35 mrps-6 mrps-7 mrps-9 mrrf-1 mrs-2 mrt-2 msh-2 msh-5 mtm-9
mtr-4 mtss-1 mtx-1 mus-101 mus-81 mut-15 mut-7 mxl-2 mys-1 mys-4 mzt-1 nap-1 nas-36 nasp-1 nasp-2 natb-1 natc-1 nbet-1 nbs-1 ncap-1 ncbp-1 ncbp-2 ndc-80 ndk-1 nduf-2.2
nduf-7 nduf-9 ndx-6 nefr-1 nemp-1 nep-26 nfi-1 nfx-1 nfyc-1 nhr-101 nhr-47 nhr-66 nhr-78 nhx-8 nifk-1 nit-1 nlp-4 nmad-1 nmat-2 nmt-1 noca-1 nog-1 nol-10 nol-14 nol-56
nol-58 nol-6 nola-3 nono-1 nop-1 nos-3 npp-1 npp-10 npp-11 npp-12 npp-13 npp-14 npp-15 npp-16 npp-18 npp-19 npp-2 npp-20 npp-21 npp-22 npp-23 npp-3 npp-5 npp-6 npp-7
npp-8 npp-9 npr-30 nprt-1 nra-2 nrd-1 nrde-2 nrde-4 nsf-1 nspc-17 nspd-9 nst-1 nstp-10 nstp-5 nsun-1 nsun-4 nsun-5 ntl-11 nuaf-1 nubp-1 nud-1 nuo-1 nuo-2 nurf-1 nyn-1
nyn-2 oac-36 odr-4 old-1 orc-1 orc-3 orc-4 orc-5 ostb-1 ostd-1 ostf-4 oxi-1 oxy-5 paa-1 pab-1 pabp-2 pafo-1 pak-2 pals-22 panl-3 paqr-1 paqr-2 par-1 par-2 par-3
par-5 parp-1 pars-2 pas-1 pas-3 pas-4 pas-5 pas-6 pas-7 pash-1 patr-1 pbrm-1 pbs-1 pbs-2 pbs-3 pbs-7 pcaf-1 pch-2 pcmd-1 pcn-1 pcyt-2.1 pde-12 pde-2 pdhk-2 pdi-3
pdi-6 pdp-1 pdr-1 pen-2 perm-3 pfd-1 pfd-3 pfd-5 pfd-6 pfs-2 pgam-5 phb-2 phf-10 phf-14 phm-2 pid-3 pif-1 pig-1 piga-1 pigb-1 pigm-1 piit-1 pik-1 pir-1 pisy-1
pix-1 plk-1 plp-1 plrg-1 pmp-3 pnn-1 pola-1 pole-1 pole-4 polh-1 polk-1 polq-1 pop-1 popl-7 pot-1 ppfr-2 ppgn-1 pph-4.1 pph-4.2 pph-5 ppk-3 ppm-1.A ppm-1.D ppm-1.G pptr-1
pptr-2 pqbp-1.1 pqn-20 pqn-21 pqn-27 pqn-41 pqn-51 pqn-53 pqn-59 pqn-80 praf-3 prcc-1 pri-1 pri-2 prmt-1 prmt-9 pro-1 pro-3 prom-1 prp-17 prp-19 prp-21 prp-31 prp-6 prp-8
prx-19 psf-1 psf-2 psf-3 pstk-1 ptp-1 puf-12 puf-9 pus-1 pvf-1 pygl-1 qars-1 rab-1 rab-11.1 rab-18 rab-5 rab-7 rad-23 rad-50 rad-51 rad-54.L rad-8 rae-1 ral-1 ran-1
ran-3 ran-4 ran-5 rbbp-5 rbd-1 rbg-2 rbg-3 rbm-12 rbm-26 rbm-28 rbm-3.1 rbm-3.2 rbm-39 rbm-42 rbm-5 rbm-7 rbmx-2 rbpl-1 rbx-1 rbx-2 rcor-1 rcq-5 rde-1 rde-10 rde-12
rde-2 rde-3 rde-4 rde-8 rec-1 rei-1 reps-1 rer-1 rfc-1 rfc-4 rfl-1 rfp-1 rft-2 rga-4 rgr-1 rgs-5 rha-2 rheb-1 rib-2 ribo-1 ric-19 ric-8 ril-1 rimb-1 riok-2
rme-8 rmh-1 rmh-2 rnf-1 rnf-121 rnh-2 rnp-2 rnp-6 rnp-8 rnr-1 rnr-2 rod-1 rom-4 rom-5 romo-1 rpa-1 rpa-2 rpb-10 rpb-11 rpb-12 rpb-3 rpb-5 rpb-6 rpb-7 rpb-8
rpc-1 rpl-10a rpl-11.2 rpl-12 rpl-13 rpl-14 rpl-15 rpl-17 rpl-18 rpl-18A rpl-19 rpl-21 rpl-22 rpl-23 rpl-23A.2 rpl-26 rpl-28 rpl-29 rpl-3 rpl-30 rpl-32 rpl-35 rpl-35A rpl-36 rpl-36A
rpl-37A rpl-39 rpl-4 rpl-41.2 rpl-5 rpl-6 rpl-7 rpl-7A rpl-9 rplp-0 rplp-2.2 rpn-1 rpn-11 rpn-12 rpn-13 rpn-2 rpn-3 rpn-5 rpn-6.1 rpn-6.2 rpn-7 rpn-8 rpn-9 rpoa-1 rpoa-12
rpoa-2 rps-12 rps-13 rps-14 rps-15 rps-15A rps-17 rps-18 rps-19 rps-20 rps-21 rps-23 rps-24 rps-25 rps-26 rps-27 rps-27A rps-28 rps-29 rps-3 rps-3A rps-4 rps-5 rps-6 rps-7
rpsa-1 rpt-1 rpt-2 rpt-3 rpt-4 rpt-5 rrf-2 rrf-3 rrp-1 rrsr-1 rsa-1 rsa-2 rsl-24D1 rsp-1 rsp-2 rsp-3 rsp-5 rsp-6 rsp-7 rsp-8 rsr-1 rtcb-1 ruvb-1 ruvb-2 sacm-1L
saeg-1 sam-4 sams-3 san-1 sar-1 sars-2 sart-3 sas-4 sas-5 sas-6 sas-7 scc-1 scc-2 scc-3 sco-1 scyl-1 sdc-1 sdc-3 sdhd-1 sds-22 sdz-1 sec-12 sec-24.1 sec-3 sec-31
sec-5 sec-61.A sec-61.B sec-61.G sel-10 sel-9 sep-1 serp-1.1 set-1 set-16 set-17 set-2 set-21 set-26 set-3 set-9 sftb-2 sftd-3 sgo-1 sgt-1 sid-1 simr-1 sin-3 sip-1 ska-1
ska-3 skih-2 skn-1 skpt-1 skr-17 skr-18 slc-17.6 slc-25A32 slc-25A42 slc-25A46 sld-2 slrp-1 sly-1 smc-3 smc-4 smc-5 smc-6 smg-1 smg-2 smg-8 smgl-1 smgl-2 smn-1 smo-1 smr-1
sms-2 smu-1 smu-2 sna-1 sna-2 snap-1 snb-1 snf-6 snfc-5 snpc-1.1 snpc-1.2 snpc-3.4 snpc-4 snr-1 snr-2 snr-3 snr-4 snr-6 snr-7 snt-2 snu-66 snx-13 snx-3 sod-1 sod-2
sop-2 sop-3 spas-1 spat-1 spat-2 spcs-2 spd-1 spd-2 spd-5 spdl-1 spe-39 spe-41 spe-48 spg-7 spk-1 spn-4 spo-11 spr-1 spr-2 sptf-3 sqd-1 sqv-3 sqv-4 sqv-6 srd-4
sre-1 sre-18 sre-40 srg-36 srh-16 srh-170 srh-18 sri-5 SRP54 srpa-68 srr-10 srv-21 srx-93 ssb-1 ssl-1 ssup-72 stc-1 sti-1 stip-1 stl-1 strl-1 strm-1 stt-3 such-1 sucl-2
suco-1 suds-3 suf-1 sup-35 sup-36 sup-46 supr-1 sur-2 sut-1 swd-2.2 swp-1 sws-1 swsn-2.2 swsn-3 swsn-4 swsn-6 swsn-9 syf-1 syf-2 sym-4 syp-1 syp-3 sys-1 syx-5 szy-20
taap-1 taf-10 taf-11.3 taf-12 taf-4 taf-6.1 taf-6.2 tag-266 tag-267 tag-280 tag-281 tag-342 tag-353 tag-52 tag-65 tag-77 tam-1 tasp-1 tat-3 tat-4 tba-2 tbb-1 tbc-14 tbc-3 tbc-9
tbcd-1 tbck-1 tbx-8 tcab-1 tcer-1 teg-1 teg-4 tfg-1 tftc-1 thoc-3 thoc-5 thoc-7 tiar-1 tiar-2 tim-1 timm-23 tin-13 tin-9.1 tin-9.2 tipn-1 tir-1 tkt-1 tlf-1 tmed-1 tmed-10
tmed-12 tmed-3 tmed-4 tmem-107 tns-1 toc-1 toe-2 tofu-1 tofu-2 tofu-6 tofu-7 tol-1 tomm-20 tomm-40 top-2 tos-1 tost-1 tpp-2 trap-1 trap-2 trap-3 trap-4 tre-1 trm-1 trm-2A
trpp-10 trpp-6 trr-1 try-5 tsen-34 tsfm-1 tsn-1 tsp-19 ttb-1 ttc-37 ttc-4 ttc-7 ttll-4 ttr-57 tufm-1 tufm-2 txbp-3 txdc-9 tyms-1 uaf-2 uba-2 uba-5 ubc-12 ubc-18 ubc-20
ubc-3 ubc-7 ubc-9 ubh-4 ubq-2 ubql-1 ubr-4 ubr-5 ubxn-1 ubxn-2 ubxn-4 ubxn-6 ucr-1 ucr-2.2 ucr-2.3 uev-1 ufc-1 ufd-2 ufd-3 uggt-1 ugt-12 ulp-2 ulp-5 umps-1 unc-103
unc-34 unc-40 unc-45 unc-50 unc-59 unc-61 unc-69 unc-85 unc-93 ung-1 upp-1 uri-1 urm-1 usip-1 uso-1 usp-14 usp-3 usp-39 usp-46 usp-48 utp-20 vamp-8 vars-1 vdac-1 vha-1
vha-13 vha-14 vha-16 vha-19 vha-7 vha-8 vha-9 vig-1 viln-1 vnut-1 vps-15 vps-2 vps-20 vps-24 vps-25 vps-26 vps-28 vps-32.1 vps-33.1 vps-35 vps-37 vps-39 vps-4 vps-50 vps-51
vps-60 vrk-1 vrp-1 wago-4 wah-1 wapl-1 wdfy-2 wdr-20 wdr-46 wdr-5.3 wdr-60 wee-1.3 wht-3 wht-7 wip-1 wrb-1 wrm-1 wve-1 wwp-1 xbp-1 xnd-1 xnp-1 xpa-1 xpb-1 xpo-2
xrep-4 Y54G9A.7 Y74C10AM.1 zen-4 zfp-2 zhit-1 zig-11 zip-4 zipt-1 zipt-11 zipt-2.4 zipt-9 znf-207 ztf-17 ztf-18 ztf-28 ztf-3 ztf-7 zwl-1 zyg-1 zyg-8 zyg-9

Transcription factor: lin-37 (uncharacterized protein)
